Gene list: dynactin complex
Species: Homo sapiens
Database: Harmonizome dataset COMPARTMENTS Curated Protein Localization Evidence Scores
Description: A 20S multiprotein assembly of total mass about 1.2 MDa that activates dynein-based activity in vivo. A large structural component of the complex is an actin-like 40 nm filament composed of actin-related protein, to which other components attach. (Gene Ontology, GO_0005869)
Set type: cellular component
Association: protein-cellular component associations by integrating evidence from manual literature curation
Measurement: association by literature curation

Genes (8):
DCTN2, DCTN3, ACTR1B, ACTR1A, DCTN1, DCTN6, DCTN4, ACTR10
